Organism: Homo sapiens
Source: Enrichr library UK Biobank GWAS v1
Set type: genes mapped to variants associated with a trait
Resource: https://www.ukbiobank.ac.uk/tag/gwas/

Genes (9):
D2HGDH, GATA3, HLA-DQA1, HNF1B, IL33, MICA, MUC22, RING1, ZBTB10

Gene set: Medication seretide evohaler 20003 1141176832
